# phosphopantetheine binding

Organism: Homo sapiens
Source: Gene Ontology annotations
Aspect: molecular function
Evidence codes: IEA electronic annotation

Binding to phosphopantetheine, the vitamin pantetheine 4'-(dihydrogen phosphate).

Genes annotated directly (1):
- FASN (fatty acid synthase): enables, IEA

Identifier: GO:0031177
Parent terms: is a vitamin binding; is a anion binding; is a modified amino acid binding; is a sulfur compound binding
